Gene list: 17q11 microdeletion syndrome ORPHA:97685
Species: Homo sapiens
Database: Enrichr library Orphanet Augmented 2021
Set type: genes associated with a disease
Resource: http://www.orphadata.org/

Genes (101):
- UBR3 (ubiquitin protein ligase E3 component n-recognin 3)
- ASH1L (ASH1 like histone lysine methyltransferase)
- TASOR2 (transcription activation suppressor family member 2)
- CHD6 (chromodomain helicase DNA binding protein 6)
- BIRC6 (baculoviral IAP repeat containing 6)
- ANKRD26 (ankyrin repeat domain 26)
- DOCK7 (dedicator of cytokinesis 7)
- USP9X (ubiquitin specific peptidase 9 X-linked)
- USP34 (ubiquitin specific peptidase 34)
- WNK1 (WNK lysine deficient protein kinase 1)
- RIF1 (replication timing regulatory factor 1)
- ARHGAP5 (Rho GTPase activating protein 5)
- DYNC1H1 (dynein cytoplasmic 1 heavy chain 1)
- PGAP1 (post-GPI attachment to proteins inositol deacylase 1)
- INTU (inturned planar cell polarity protein)
- NF1 (neurofibromin 1)
- ZBED6 (zinc finger BED-type containing 6)
- BDP1 (BDP1 general transcription factor IIIB subunit)
- ZMYM4 (zinc finger MYM-type containing 4)
- LRRTM2 (leucine rich repeat transmembrane neuronal 2)
- UHRF2P1 (ubiquitin like with PHD and ring finger domains 2 pseudogene 1)
- BPTF (bromodomain PHD finger transcription factor)
- TULP4 (TUB like protein 4)
- HECTD4 (HECT domain E3 ubiquitin protein ligase 4)
- PIK3C2A (phosphatidylinositol-4-phosphate 3-kinase catalytic subunit type 2 alpha)
- TNRC6A (trinucleotide repeat containing adaptor 6A)
- ARHGEF12 (Rho guanine nucleotide exchange factor 12)
- RALGAPA1 (Ral GTPase activating protein catalytic subunit alpha 1)
- VPS13A (vacuolar protein sorting 13 homolog A)
- NUFIP2 (nuclear FMR1 interacting protein 2)
- BLTP1 (bridge-like lipid transfer protein family member 1)
- GOLGB1 (golgin B1)
- DST (dystonin)
- DMXL1 (Dmx like 1)
- MIB1 (MIB E3 ubiquitin protein ligase 1)
- RANBP2 (RAN binding protein 2)
- FER (FER tyrosine kinase)
- ZNF638 (zinc finger protein 638)
- REV3L (REV3 like, DNA directed polymerase zeta catalytic subunit)
- VPS13D (vacuolar protein sorting 13 homolog D)
- ATRX (ATRX chromatin remodeler)
- CLASP2 (cytoplasmic linker associated protein 2)
- MRTFB (myocardin related transcription factor B)
- KMT2C (lysine methyltransferase 2C)
- APC (APC regulator of Wnt signaling pathway)
- ANKIB1 (ankyrin repeat and IBR domain containing 1)
- TAOK1 (TAO kinase 1)
- MON2 (MON2 regulator of endosome-to-Golgi trafficking)
- RABGAP1 (RAB GTPase activating protein 1)
- CHD9 (chromodomain helicase DNA binding protein 9)
- LRP6 (LDL receptor related protein 6)
- ARHGAP21 (Rho GTPase activating protein 21)
- PREPL (prolyl endopeptidase like)
- SETD2 (SET domain containing 2, histone lysine methyltransferase)
- UBR5 (ubiquitin protein ligase E3 component n-recognin 5)
- LATS1 (large tumor suppressor kinase 1)
- ALMS1 (ALMS1 centrosome and basal body associated protein)
- GSK3B (glycogen synthase kinase 3 beta)
- SHPRH (SNF2 histone linker PHD RING helicase)
- CPLANE1 (ciliogenesis and planar polarity effector complex subunit 1)
- PTPN11 (protein tyrosine phosphatase non-receptor type 11)
- MED13 (mediator complex subunit 13)
- MGA (MAX dimerization protein MGA)
- ZBTB41 (zinc finger and BTB domain containing 41)
- CLASP1 (cytoplasmic linker associated protein 1)
- ANKRD17 (ankyrin repeat domain 17)
- RUFY2 (RUN and FYVE domain containing 2)
- MAGI3 (membrane associated guanylate kinase, WW and PDZ domain containing 3)
- BMPR2 (bone morphogenetic protein receptor type 2)
- AFF4 (ALF transcription elongation factor 4)
- PLEKHA5 (pleckstrin homology domain containing A5)
- SECISBP2L (SECIS binding protein 2 like)
- CLOCK (clock circadian regulator)
- UBN2 (ubinuclein 2)
- ARHGAP35 (Rho GTPase activating protein 35)
- HECTD1 (HECT domain E3 ubiquitin protein ligase 1)
- NHLRC2 (NHL repeat containing 2)
- NCOR1 (nuclear receptor corepressor 1)
- TP53BP1 (tumor protein p53 binding protein 1)
- DYNC2H1 (dynein cytoplasmic 2 heavy chain 1)
- ACACA (acetyl-CoA carboxylase alpha)
- NBPF1 (NBPF member 1)
- MACF1 (microtubule actin crosslinking factor 1)
- KMT2A (lysine methyltransferase 2A)
- ERC1 (ELKS/RAB6-interacting/CAST family member 1)
- NFAT5 (nuclear factor of activated T cells 5)
- SPAG9 (sperm associated antigen 9)
- UBE3A (ubiquitin protein ligase E3A)
- KIF1B (kinesin family member 1B)
- HERC2 (HECT and RLD domain containing E3 ubiquitin protein ligase 2)
- TTC3 (tetratricopeptide repeat domain 3)
- AKAP11 (A-kinase anchoring protein 11)
- MYO9A (myosin IXA)
- UGGT2 (UDP-glucose glycoprotein glucosyltransferase 2)
- TNKS (tankyrase)
- PRKDC (protein kinase, DNA-activated, catalytic subunit)
- QSER1 (glutamine and serine rich 1)
- HUWE1 (HECT, UBA and WWE domain containing E3 ubiquitin protein ligase 1)
- TTBK2 (tau tubulin kinase 2)
- ROCK2 (Rho associated coiled-coil containing protein kinase 2)
- SMG1 (SMG1 nonsense mediated mRNA decay associated PI3K related kinase)
